# mononuclear phagocyte

Organism: Homo sapiens
Source: Harmonizome dataset TISSUES Text-mining Tissue Protein Expression Evidence Scores
Set type: tissue
Association: protein-tissue associations from automated text-mining of biomedical literature
Measurement: association by text-mining

Any cell of the monocyte-macrophage lineage, including macrophages, monocytes, and their precursors in the monocytic series. (BRENDA Tissue and Enzyme Source Ontology, BTO_0001433)

Genes (1646):
TNF, CCL2, IL1B, CSF2, CD4, ITGAM, ICAM1, CCR2, CD86, TLR4, IL6, F3, CD83, CD80, VCAM1, CCL3, TLR2, CD40, IL10, CD68, CCR5, FCGR1A, IL1A, CXCL8, IL2,
IL4, CCL13, CD40LG, CD163, CD36, CXCL10, IFNA1, SCARB2, CSF1R, CD34, SCARB1, ITGAL, CRP, SELP, EDA, SELE, CCR1, CD19, MPO, TGFB1, C5AR1, CX3CR1, CSF1, MMP9, APOE,
CCL8, ACP3, IL3, CD33, FN1, LYZ, CCL5, S100A9, CR1, CD14, ITGA4, NCAM1, NFKBIA, CD209, CCL4, SELL, MRC1, ALB, IL1RN, CARD17P, CCR7, TREM1, CD79A, HLA-C, MYD88,
TLR7, CD276, TLR3, DECR1, STAT1, CD69, JUN, PLG, IL2RA, HLA-DRB1, CCR3, TFRC, FUT4, FCGR2A, CXCR2, CCL7, CCL22, TLR9, TNFRSF1A, PTGS2, CX3CL1, HLA-B, GJB6, PPARG, HMGB1,
CD1C, ELANE, MIF, ITGB2, CXCL9, FCER2, B3GAT1, INS, CD58, TLR8, LTF, TLR1, CXCL1, CCL18, CXCR1, SELPLG, ICAM3, CXCL12, ANXA5, TNFSF11, STAT3, IL13, CD44, LDLR, ITGAX,
AKT1, SOD2, LBP, S100A8, FPR2, CD38, CAT, PTPRC, LTA, MMP1, PLAU, F7, TNFRSF1B, HBA1, CXCR3, HBA2, ABCA1, ITGA2B, CTSG, CCL4L2, NLRP3, CCL19, PRTN3, CCL4L1, FOXP3,
CCL17, CCL15, HMOX1, LY96, CCL20, NELFCD, IDO1, VEGFA, ALPL, SEBOX, HP, CTSK, ALPG, ALPP, HLA-A, NFATC1, SYK, HPR, CEACAM8, FCGR3A, TIMP1, ALOX5, CD1B, IFNB1, REL,
TLR5, CD5, SERPINB2, B2M, PIGA, PF4, SIRPA, CD63, TYROBP, MMP2, BCKDHA, OLR1, MAPK8, NOD2, THBD, TF, SRC, CD55, SPI1, TRAF6, ESAM, IRAK3, TFPI, HSPA4, PLA2G1B,
TLR6, CASP3, SPP1, FCGR2B, CXCL5, FLT3, LMNA, CCL23, MAPK14, P2RX7, INSR, JAK2, IFNG, ACE, FASLG, CADM1, CSF3, FOS, AZU1, TNFRSF11B, NOS2, IRAK1, CCL21, FTH1, MEFV,
IL15, ERVW-1, CD47, FTL, CLEC7A, PPARA, AGER, MON2, IL18, CCR6, ACOT1, IL12B, CXCL2, ITGA5, RELB, PPBP, CD59, S100A12, SERPINC1, APOB, PDGFB, THY1, F2, VWF, TNFSF13B,
FCN1, RETN, SPG7, CD93, HAVCR1, ITGB3, SERPINE1, SERPINB1, CXCL11, NOS3, GUSB, CTLA4, IL34, APOA1, LGALS3, F2R, CALCR, TSPO, STAT6, CTSB, TNFSF10, CSF2RA, ABCG1, SIGLEC7, HLA-G,
CAMP, HSPD1, CCR8, CCL3L1, RELA, VDR, CD52, ICAM2, FLT1, ARG1, LAMP1, SPN, HCK, PDE4A, IL17A, LPA, NR3C1, TAT, FPR1, EGR1, SERPINA1, CD9, LEP, FGR, AIF1,
PLAUR, PRF1, LYN, CD7, IRF1, APOH, BTK, PDGFRB, LAMP3, CCL1, GBA1, C3, MAPK3, SOCS3, CTSS, CXCL16, IRF3, FGF2, CD1D, BSG, ADAM17, IRAK4, PLAT, MNDA, OAT,
MMP12, PTGS1, PCLAF, CD48, TXN, OSTC, IL23A, CHIT1, IL10RA, GP1BA, PLA2G4A, TAC1, NFAT5, MERTK, MAFB, POMC, MIR146A, TNFSF9, CD2, SLC25A30, GOT2, PCDH8, GZMB, CD74, MMP3,
CCL11, LILRB1, RAC3, CD81, IGF1, RAC1, PTPN11, ACTG1, CTSD, PLA2G7, CXCR4, FPR3, ITGAE, IL7R, CLEC4C, IL16, IL5, LAIR1, MGAT4C, CXCL6, PDE4B, IKBKB, ADGRE5, SAA1, ACTB,
HLA-E, IFNGR1, EPX, IL32, HBEGF, CCNT1, CFI, LILRP1, OSM, BPI, IRF7, IL7, APOBR, ANXA1, CD46, ZC3H12A, LPL, FCN2, F8, IFNA2, MBTPS1, C3AR1, GOT1, RGMA, JAK1,
CASP8, PARP1, HAMP, RIGI, IFNAR2, HDAC11, CREB1, F10, GMPS, CCL16, CD27, CD22, PGF, PCNA, PTPN3, CD53, ADA, THPO, IL20RB, ANPEP, TIRAP, C1S, KDR, TADA1, IRF5,
AFF2, PTAFR, KITLG, TGFB2, ITGAD, SIGLEC9, KNG1, SIGLEC14, THBS1, CXCL14, CLEC5A, PROCR, HDAC7, RPS19, PROS1, ADGRE1, COX5A, TBX21, CIITA, MST1R, MBP, DNTT, PON2, NOD1, CSN1S1,
PROM1, SCARF1, NT5E, CXCL13, DCT, C1R, CALCA, DCSTAMP, ANXA2, HMGCR, CCN2, IL1R1, LCA10, NPS, ROMO1, PTGDS, PTPN12, CDH5, MAF, CCL24, TYK2, MLANA, LIM2, LY75, GPX1,
CD200R1, RNASEH2A, KAT5, PSMA7, MX1, MMP7, SOCS1, TIMP2, CCL14, CSF3R, GATA2, LTB4R, SCG2, PPIA, TP53, PMEL, EDN1, PGM1, CALM1, NFKBIB, ALOX15, LOX, CD28, OSCAR, PTPRD,
CEBPE, IL6R, CALM3, CALM2, CXCR6, BAX, CYBA, CFP, EML1, GPX4, IFNAR1, NAMPT, DNAH8, FCER1A, ANGPT2, GPX5, IL20RA, CXCL3, KLRB1, DPP4, SLC11A1, LCK, GAPDH, IL19, MMP14,
HLA-DRB4, CFH, CYGB, CD8B, LILRB2, F13A1, GP9, CYP27B1, PTH, ITGA2, IL27, IRF8, GLB1, LILRB4, PVR, CD180, SIGLEC1, TRPM3, ADGRE3, MOG, TSLP, CD6, CAV1, KLRK1, BCL2L1,
SAMHD1, MYB, CP, MIR223, PON1, ALCAM, ADGRE2, MBL2, CHI3L1, INPP5D, TACR1, RHCE, APOBEC3G, CD24, NOX4, TNFRSF6B, CD37, CALR, HRH2, CMKLR1, RHD, LGALS9, CPM, HIF1A, F12,
CYBB, SP1, CD300A, HSP90AA1, FSCN1, PXN, HAVCR2, FCN3, CD244, TNFSF4, TCHH, APCS, FER, PDXK, CD226, CD1A, NBPF10, SLPI, SOAT1, CD200, FCER1G, IFNA17, SERPINB6, PTGER4, MTOR,
CD151, LEPR, CEL, ZBTB46, PLA2G2A, LAIR2, STAT2, VIPR1, HDC, ZNF175, CD1E, ISG20, FGF1, MYC, RARRES2, XCR1, BGLAP, AGTR1, ATR, IFNA21, CA2, CDC42, VIP, HSPA1A, CYSLTR1,
TET2, AIRE, NR1H3, RAC2, SLAMF1, C1QBP, VIL1, BST2, MARCHF1, IRAK2, KRAS, NBPF8, CDK9, WAS, LILRA2, CLEC4A, PCGF5, WDR76, SEMA7A, CACNA2D4, MST1, SDC2, TREM2, ERBB2, MMP8,
NCR1, CDKN1A, MGAM, GNLY, LCN2, F5, TPT1, ANTXR1, FABP4, VAV1, OCLN, YME1L1, ANGPT1, SOS1, H3-7, JAK3, DYSF, CD274, DUOX1, NSL1, H3-3B, H3-3A, LTC4S, TNFRSF12A, IFIT3,
SMAD2, RARS1, PLA2G10, UBAP1, CD300LF, SERP1, NAAA, NFE2L2, HLA-DMA, WT1, GGT1, ASAP2, CARTPT, QPCT, MMP13, IL1R2, MSR1, NLRP1, IL22, LAP3, HDAC9, CTSC, TJP1, ACAT1, CASP9,
KLRD1, IL22RA1, IFNL1, HLA-DPB1, IL4R, IFI16, NGF, PDE4D, GZMA, ADRB2, LRRC23, AAAS, NOMO1, EGR2, DUOX2, LAMP2, ATG16L1, KLRC1, IRF4, LITAF, TRAC, SIRT1, FSCN3, VSTM1, CISH,
HRH4, RGS1, CPN1, CD302, SDC4, TNFRSF8, GFI1, ENO2, PTGDR2, TNFRSF14, CTSA, ADAM10, BMP7, REN, PPP1R14A, DNM1, FSCN2, EPO, PSMC6, PHB2, CDH1, ACKR3, AXL, CCL26, MAGEA3,
IL26, VNN2, SAG, MMP25, STAB1, COG2, PHYH, ANG, HMGA2, SAA2, LILRA1, MSN, PSMB10, IL22RA2, STAT4, MAPK1, CLEC6A, GSTA1, TLR10, MICA, P2RY2, IL2RG, PI3, CLEC4E, APOBEC3A,
EBI3, CD300E, MAEA, MITF, SMAD3, MAP2K1, AIM2, XCL1, SIGLEC15, MAPKAPK2, F11R, CD84, FCGR1CP, HPX, HRAS, ENG, GSTA3, ADAM8, TIMP3, GSTA4, GSTA2, ATRN, CNPY4, EGFR, MCAM,
SERPINF2, RNASE2, KLF2, SDC1, CST3, IMPDH1, G6PD, PTGES, HSH2D, CNPY3, CFB, LTBR, LPO, VCL, P2RY6, ATF2, ZHX2, FYN, GYPA, CLEC10A, RBP3, NR3C2, CEBPB, HSPA8, TNFAIP3,
ART4, MPL, IL13RA1, SERPINA4, TNC, HECA, IFIT2, S1PR1, IGHV3-30, IL11, IL31, NRP1, MAPK11, CD207, PILRA, SIL1, MUC1, GBP1, CRH, ESR1, LILRA5, CYSLTR2, DYNLRB1, GPR84, GPBAR1,
PTK2B, GAS6, SLC6A7, TRAF3IP2, GNGT1, TAPBP, BCL2, SERPINB9, MRAP, CCR4, TGM2, CLDN5, S100B, CDA, SLC2A1, PLAA, PRNP, HRG, NCF2, HSF1, DEFB4A, CLECL1, ICOSLG, TRAF1, ST8SIA2,
PDE6D, ISG15, RNASE3, IGBP1, CTSZ, VEGFC, CES1, LGALS1, SECTM1, MAP3K8, UNC93B1, ATG2B, TOLLIP, SPTA1, APP, CETP, LTA4H, TSN, PLD1, PLIN2, ARL6IP5, GPR4, EDNRA, NLRP6, GFAP,
ANXA4, PLCG1, CCT4, GSTM2, GPR183, TNFRSF11A, CYFIP2, PADI4, NCF1C, CD70, SPHK1, BST1, KLHL25, SRGN, SAA4, ENO1, TBXAS1, BEND3, LY9, BMP2, NFKB1, CMA1, ELAVL1, TYRO3, FCAR,
ODC1, TYR, AOAH, SERPING1, CCDC32, ATM, IRF9, NLRC4, HLA-DPA1, ITGB1, ADCY2, MAPK9, PGK1, NDUFA5, PMAIP1, MMP10, ATF3, MVK, RAG1, GRB2, RUNX1, VCAN, P2RY11, DLL1, PPAN-P2RY11,
NOTCH1, NCF1, NECTIN2, VIM, CNR1, P4HB, UMOD, NDUFAB1, SFTPD, ABCB1, STAT5A, PADI2, HSP90B1, PAEP, SLC3A2, PAX5, ADORA3, RIPK1, PDGFC, NEU2, PSMB8, CRNN, NPTN, QPCTL, TYMP,
ACKR1, LILRA3, NGFR, TMSB4X, RSAD2, IL12RB1, SLC37A4, HABP2, IL31RA, GATA3, LY6E, DEXI, SERPINA2, F2RL1, PF4V1, C1QA, CBL, CRYGN, PIAS1, PROC, WARS1, NOX1, MN1, CD82, C4A,
GJA4, AFP, SLC9A1, PDE1B, CYP24A1, NR4A1, NPHS1, TNFRSF13C, GPNMB, CD8A, EIF2AK3, RIPK2, STING1, PRL, PTPN6, LRRC8E, NUCLEOLIN, MMD, CTSL, MAP2K3, KLRF1, LTB, GNAQ, GC, NLRP12,
PPARD, SERPIND1, SPIB, GCA, PTGIR, NEU4, AHSG, FES, ADSL, CXCR5, CMPK2, IFI44, SPARC, APOC3, HDAC2, XIAP, BCR, IL18R1, CD72, GCG, LINC01565, PLCG2, IFNA10, SIGLEC10, MARK3,
PDGFA, YARS1, MME, SKAP2, PIKFYVE, LPCAT3, HBE1, MZF1, HRH1, BCL2A1, LAT2, LSP1, MRPS7, IL18BP, MADCAM1, FCGRT, TFPI2, ADGRG6, SST, BEND5, WNT5A, LYVE1, ASXL1, MX2, TNFSF14,
SOCS2, TCIRG1, RAPGEF3, MS4A7, RARA, CDKN2A, CLEC2B, CCL25, OAS1, EPCAM, HAS2, TNFSF12, LAG3, CREBBP, NUP85, GYPC, VENTX, TNFSF18, IRF6, SMARCA2, NR0B2, TRIM37, FUT7, SORL1, ABL1,
ZSCAN1, SIGIRR, USF2, BMP6, ORM1, CLEC9A, TBK1, PDCD1, OSMR, GNG11, AHR, PRDX5, JUND, TRPC3, ANKRD49, RAG2, SIGLEC8, IFNA8, TNFRSF18, ADIPOR1, PROK1, CD300C, TNFSF8, TP53I13, HDAC3,
PLTP, DEFB124, CYLD, NPM1, CAVIN2, GTPBP6, ZNF85, TICAM1, TPST1, OSBPL1A, DUSP2, RDH11, OAS2, TFG, AIMP1, LAT, MATK, CXCL17, SEMA4D, HCAR2, PDXDC1, EDNRB, GJA1, OR10A4, ADORA2A,
ATG5, CLEC4D, NR1H4, HMGN2, KDM6B, SDHD, FOLR2, APOA2, IRGM, INO80D, MKI67, FOSL1, EZR, LGALS7, ETS2, RGS18, GPLD1, PSMD4, ALOX12, HPSE, COPZ2, CSTB, AGT, TNFSF15, LIPG,
EPHX2, BDNF, GLS2, DDR1, S1PR3, ADAM22, GBP5, IFI27, GAB2, CILK1, HAS1, EFNB2, ATF4, CYTH1, RBM33, NTN1, CYP1A1, CHRNA4, GSN, MYLK, YY1, MDC1, DEFB104B, LAD1, HHLA2,
GSR, MFGE8, HLA-F, HCG4P11, CD101, LRFN4, UBE2L6, CARD9, SERPINE2, SLC7A6, GPAT3, KIR2DL2, LGMN, TUBAL3, SLAMF8, CDSN, RFC2, RNASE6, CD99L2, SH2D1A, APPL1, IRF2, PTPN2, MLX, LMAN1,
BLM, FURIN, ELP6, PLD2, CKLF, KIR3DL1, SIRPB1, FOXP1, COL1A1, F9, PLSCR1, PDGFD, RUNX2, PDE7A, CASR, SLC40A1, MARCO, OCSTAMP, ACP5, CCND1, PTHLH, OSTM1, RETNLB, CLCN7, NLRC5,
CNR2, PTS, CSK, ATP6V0D2, SLC11A2, AP3M2, SH3BP2, SP110, FDPS, CEBPD, STX18, GDNF, MAPT, C1QB, DDIT3, GPR68, P2RX4, SIGLEC11, PLA2G15, RBFOX3, MAP3K7, SOST, TRIAP1, ATP6V0A1, PTPRO,
TFEC, AK5, SMPD1, IBSP, ANTXR2, IFIT1, MARCKSL1, SQSTM1, NES, DUSP1, KEAP1, RAP1A, RPS6KA5, NINJ1, IFT122, SP7, SLC1A2, VSIG4, GADD45B, NFATC2, TH, NOS1, NAA50, PRDX1, LIPE,
GLUL, VAV3, ACP2, MAG, ADCYAP1, COL1A2, DDX41, GPR18, XBP1, RHPN1, SLC1A3, CYP2E1, DTWD2, ATP12A, FEM1A, ATP4A, ENTPD5, TAB1, IL33, AIFM1, NPC1, LRRC3, FBXO9, CERK, DKK1,
FAU, ACOD1, HFE, H2AC20, H2AC18, H2AC19, TIA1, GUCY2C, GCH1, PGM3, CHID1, CNP, CH25H, LPAL2, ATF6, TIPARP, TGFB3, IREB2, AQP4, LILRA6, CLEC2D, GRN, PSEN1, ATP6V0A2, NFKBID,
PANX1, CAMK2B, PTPN1, OPRM1, TSHR, SYP, RHAG, RETREG3, ESR2, MIXL1, FAAH, ADAM12, CYP27A1, TENT4A, NFE2, CTRL, CNTF, SLC6A6, CD163L1, TRPV1, PNPLA2, GAL, DOK2, DCX, LRP5,
CEACAM6, RAB21, CTSE, JDP2, RHOU, SPIRE1, MET, FGFR1, NPR1, RP9, NTF3, MAP2, IGFBP3, S1PR2, FFAR4, TBC1D23, FOXO4, ITGAV, BCL2L11, ART1, GLRA1, GNG12, MARCKS, TG, VILL,
GAD2, PIAS3, PLP1, JUNB, EEA1, MYBBP1A, IDE, MAP3K5, GABARAP, SMPD2, SFTPC, SLC35G5, MED10, CD3E, IMMT, SFTPB, GALC, FLOT1, TFEB, SEMA3A, SMUG1, RAB20, KRT7, GTPBP1, WNT3A,
OAF, PTH1R, SSR1, GLS, MAP4, SEH1L, ACTA1, GP5, BECN1, IHH, ACO1, CANX, M6PR, OSBPL8, BACE1, MIR4315-2, MIR4315-1, GCLC, BCL6, OLIG2, CYB561A3, GP2, VLDLR, CRYAB, MEPE,
PHEX, ACE2, HOOK3, GPR55, SIGLEC16, LHCGR, ATG7, CAMK2G, P2RY14, DLX5, ERN1, CORO1A, TIMD4, SLC48A1, MMD2, FGF23, TFE3, PDCD1LG2, KCNN4, CDK4, KRT5, ACAN, CPXM1, JMJD6, NOC4L,
EPHB4, TFR2, HJV, CHN2, MARCHF3, LCAT, FYB1, KNTC1, IPO7, P2RY12, KLF4, SNX10, NOG, PCSK1, ID2, PTBP2, CHAT, ABCA7, BDKRB1, CORT, RPS6KA1, DCN, MGP, HIGD1A, HEBP1,
UFM1, GRP, LGALS4, HPS1, HCAR1, ALK, SLC9B2, SORT1, ESX1, COLEC12, SFTPA1, OTULINL, SOD1, ADM, SGPL1, PNP, C5, RDH8, NFKBIZ, CAMKK2, LCP2, PTBP1, DES, EPOR, PKN2,
UCP2, SPON2, CEP120, VEGFB, ISOC1, ATP11A, BMP4, PRSS3, FADD, AR, CTTN, IAPP, LCE1C, MAP2K4, FGL2, SIRT2, ITGB6, DSG3, IFT70B, PAX2, FLG, TAP1, PIK3CB, MORN2, PTPRZ1,
MAVS, CLIC1, PPIG, KRT16, HNRNPD, ATIC, EMP1, ANKH, ANGPTL4, GSK3B, HGF, RS1, RGS10, MMGT1, HIGD2A, HEXD, ABHD12, MB, IL17RC, CHIA, CAST, NCEH1, PTGES2, CNTN5, PTEN,
CIMIP1, NAGLU, AKR1B1, CTSO, RHOB, SLC29A3, TBXA2R, GPI, H2BC7, H2BC4, TMEM176B, NPY, BTLA, DOCK5, COL18A1, GRM5, LRRK2, STX11, CCN1, BNIP3, ICAM5, TRPM2, NIT1, LIPA, IFIH1,
NF1, ACHE, CYP1B1, OR1L1, UNC13D, SPINK5, CA4, KCNJ2, CALB1, KRT14, PALLD, BGN, RAE1, SCN10A, AOC3, SLC7A11, KMO, CPD, CHGA, HTRA1, SNX5, LTBP3, CSF2RB, ATP6V1A, PLA2G6,
EIF4EBP1, BMPR2, SREBF1, CARHSP1, TAB3, LCN9, P2RX2, APLNR, SMAD7, ABHD6, DEFB123, SIK3, HAAO, PTGES3, RTN4, GNA11, MC3R, ASS1, MAP2K2, BEAN1, FTSJ1
